Organism: Mus musculus
Source: Alliance of Genome Resources curated wild-type expression
Aspect: anatomical structure

Genes expressed here (1):
- Sfi1 (Sfi1 homolog, spindle assembly associated (yeast)): (TS23, RNA in situ) PMID:21267068

Structure: gastro-esophageal junction mesenchyme
Identifier: EMAPA:18268
Parent terms: is a foregut mesenchyme; part of gastro-esophageal junction
